# regulation of muscle system process

Organism: Homo sapiens
Source: Harmonizome dataset GO Biological Process Annotations 2015
Set type: biological process

Any process that modulates the frequency, rate or extent of a muscle system process, a multicellular organismal process carried out by any of the organs or tissues in a muscle system. (Gene Ontology, GO_0090257)

Genes (147):
ADA, ADK, ADORA1, ADORA2B, ADRA1A, ADRA1B, ADRA2A, ADRA2B, ADRA2C, ADRB1, ADRB2, AGT, AIF1, AKAP13, AKAP6, ANK2, ANXA6, ATP1A1, ATP1A2, ATP1B1, ATP2A1, ATP2B4, BMP10, CACNA1C, CALCA,
CALCRL, CAMK2B, CAMK2D, CAMK2G, CASQ1, CASQ2, CAV1, CAV3, CCN2, CHRM2, CHRM3, CHRNA3, CHRNB4, CLIC2, CMYA5, CNN1, COL14A1, DAPK3, DMD, EDN1, EDN2, F2R, FKBP1B, GATA4, GHSR,
GJA5, GLRX3, GPER1, GRK2, GSK3A, GSK3B, GSTM2, GSTO1, GTF2I, GTF2IRD1, GUCY1A1, HCN4, HDAC4, HRC, HSPB6, IGF1, IL6ST, IRAG1, ITGA2, KCNA1, KCNB2, KCNJ2, KCNQ1, KLF4, LCK,
LMCD1, MAP2K1, MLIP, MSTN, MTPN, MYBPC3, MYBPH, MYL2, MYL3, MYL5, MYL9, MYLK2, MYOCD, MYOG, NCF1, NKX2-5, NMU, NMUR2, NOS1, NOS3, NPNT, NPPA, NPY2R, OGA, OXT,
OXTR, P2RX1, P2RX4, PDE4B, PDE4D, PDE5A, PI16, PIK3CG, PLCE1, PLN, PPP1R12B, PPP3CA, PRKACA, PRKCA, PRKG1, PROK2, PTGS2, RGS2, RNF207, RYR2, SCN10A, SCN5A, SLC8A1, SLC9A1, SLN,
SMAD7, SOD1, SPHK1, SRF, SRI, SSTR2, STC1, TACR1, TACR2, TACR3, TBXA2R, TNNC1, TNNC2, TNNI1, TNNI2, TNNI3, TNNT1, TNNT2, TNNT3, TPM1, TRPC3, UCN

Link: http://amigo.geneontology.org/amigo/term/GO:0090257
